# nucleus organization (GO:0006997)

Organism: Caenorhabditis elegans
Source: WormEnrichr library GO Biological Process AutoRIF Predicted zscore
Set type: genes predicted for the term from their co-expression with genes already linked to it

Genes (200):
H04D03.2, athp-1, rmh-1, F45F2.10, mcm-2, ari-1.4, npp-10, pqn-59, pig-1, isw-1, nfx-1, bltp-2, hat-1, xnd-1, pole-1, cyk-4, glp-1, duo-3, hcp-1, oma-2, T07C4.3, Y53F4B.9, wdr-5.3, rnp-8, sun-1,
C32D5.10, C50F2.2, C30G12.6, ythc-2, pold-1, top-2, lin-54, plk-1, xpf-1, cpb-3, zim-3, wee-1.3, rcor-1, smc-6, T24D1.2, gon-4, mut-7, ztf-20, K12D12.5, smgl-2, scc-3, C49F5.6, cye-1, ima-2, ima-1,
puf-5, picc-1, athp-2, klc-1, efl-1, klp-19, scc-1, meg-4, nos-1, npp-6, memi-1, him-17, F56C9.6, met-2, fbxa-206, C50E3.5, zwl-1, R05H10.3, memi-2, clk-2, sup-17, meg-2, cec-10, tbc-2, Y24F12A.1,
hop-1, F26G1.1, lex-1, meg-1, cdc-25.1, npp-14, citk-2, mex-6, Y43E12A.3, npp-8, orc-4, mex-5, C27D9.1, oops-1, hira-1, unc-71, spn-4, zyg-11, gld-3, R119.1, dscc-1, snpc-4, marc-3, him-1, set-14,
W06B4.1, puf-8, emb-5, rad-54.L, C08F8.3, tcab-1, cfp-1, tbcd-1, fem-3, mbtr-1, hpo-40, C17G10.1, sep-1, nmy-2, syp-5, rtel-1, gsox-1, rif-1.1, par-3, ulp-1, icp-1, dsb-2, zif-1, drsh-1, mip-2,
K09E3.7, zyg-9, mcm-10, trcs-2, let-99, nefr-1, fcd-2, mes-4, C16C8.12, ppm-1.D, T11G6.5, nemp-1, pgap-1, daf-18, gla-3, ubr-5, brf-1, R07B7.2, hrpk-2, ifet-1, mip-1, Y48G1C.8, rad-51, puf-6, ZK973.1,
rga-3, apr-1, ztf-8, dog-1, gldr-2, apc-17, lotr-1, mel-28, Y119C1A.1, cbd-1, msh-6, srgp-1, smc-5, nasp-2, zipt-7.1, deps-1, abi-1, usp-48, puf-11, npp-21, F23D12.2, sumv-1, mre-11, hsr-9, crml-1,
wago-1, duo-1, C50B6.3, ztf-1, smc-4, gon-14, sqv-5, aka-1, usip-1, F46B6.5, sin-3, D1044.6, tim-1, fsn-1, snpc-1.2, hrde-1, egg-3, ints-2, orc-1, npp-3, ani-1, W04A8.6, dna-2, rod-1, samp-1
